pollen mother cell
Homo sapiens, Harmonizome dataset TISSUES Text-mining Tissue Protein Expression Evidence Scores

A diploid plant cell that forms four microspores by meiosis; the microspores give rise to pollen grains in seed plants. (BRENDA Tissue and Enzyme Source Ontology, BTO_0000540)

Set type: tissue
Association: protein-tissue associations from automated text-mining of biomedical literature
Measurement: association by text-mining

Genes (474):
CHMP2A, ADAP2, H1-7, DNAAF10, DAZAP1, JPT2, RMND5A, ZNF266, PTGDR, TBPL1, COPS2, RAD51C, APRT, TOX, RAD21, PFN4, PFN2, PDS5B, PFN1, CACNA1B, PAFAH1B1, PDC, ADH1A, GUSB, AGPS,
PDCL, HK2, SIGLEC10, LOXL1, ITGA2, CTSA, ASIC5, ANAPC13, SERPINB6, MS4A2, RDH11, GPI, RNASE3, RAD51, NLN, PTDSS1, ATP6V0B, NQO1, RENBP, SPARC, CTSK, IGHE, DHRS2, CA8, ADGRL1,
EIF4A3, BIK, SCP2, CA4, LOX, MRPL27, STX8, SLC5A8, CSMD1, HSPA4, MRPL58, CD63, CD4, CD79A, TUBA1A, DGAT1, YBX2, ATP9B, IL4, LSM4, HLA-DRB5, SF3B3, CD274, DNAH8, SRM,
ALK, TTR, MATK, AGK, H3-7, H3-3A, H3-3B, NEDD1, HRH1, YY2, GZMK, EPX, IL5, TTC6, ALB, HLA-DRB1, CUL1, FOXP3, GNL2, REEP5, PGM2, RPS16, CDIPT, SPTSSA, IGHV4-31,
RCOR1, RBM14, KALRN, ISYNA1, CCL17, GNL1, RNASE2, CSN1S1, RNASEH2A, PRPF19, BOLL, NELFCD, UGP2, SERPINA4, CHTF18, RBBP9, MSMB, PIGC, HCCAT5, HACL2, IQGAP3, SS18L1, PMS2P1, GSTA2, SKP1,
ICAM1, NDUFAB1, HMGA1, SNTN, SOD2, CBS, CHIA, DENND2B, PHIP, JUN, CD80, SMARCC1, ARMC1, HLA-DRB4, TTC1, FCER1A, MIS18BP1, PPP1R14A, DTX1, LPCAT3, ETFA, MCRIP2, NCAPD2, GPAM, CNTN2,
TPT1, MDH1, PTGDR2, SRSF10, CALM2, CALM3, TMA7, CALM1, STIL, MGAM, IQUB, PTGDS, ALDH18A1, ADGRG6, TSPO, TGFB1, SDAD1, AP1M1, CD40LG, MPO, RPL32, CCR3, ADK, CMA1, EIF3H,
TGM1, SMR3B, RBX1, TMBIM6, AGO1, CDSN, CD86, PGLS, UCK1, MIOX, UCKL1, ASAP3, PSMG4, CCL22, ACP3, RNASET2, MRS2, IL13, LTF, CSF2, LGR5, TFDP3, YWHAB, FCER2, DNTT,
WDR11, UCK2, TMSB10, GSN, IDH2, IDH1, ADH4, RAB1A, SDHC, PI3, HLA-DRB3, FBLL1, CAP2, TBX21, ORMDL3, VIT, HLA-DPB1, PIGY, PSPC1, LSM1, DECR1, PIKFYVE, TSLP, NPB, GATA3,
ESF1, COX5B, AGL, GLB1, ADH1B, PGD, ROS1, DGAT2L6, BUB1B, ADAD1, CD40, TXN, IL4R, SMARCB1, MDH2, HM13, CCL11, ACAA2, SLK, PIN1, HLA-C, TSKU, NFYC, IL2RA, HLA-DQB3,
SPTSSB, PPP6C, PPP5C, PPP3CC, VMAC, HLA-DQA1, GSTM1, RPS3, PPP2CB, CTLA4, PPEF1, LIN7A, DNAJC10, UGDH, AUH, PPP1CB, MINK1, PALD1, PPP3CB, NTF4, IL7R, GZMM, SCGB1A1, TAC1, ALPP,
ADAM33, PPP1CC, CIB1, NSMCE2, FLNC, DNMT3B, PPP3CA, LAP3, ALPG, CD164, ALPL, CD19, PRKN, IL10, MICU1, PPME1, PPA1, FMN1, SRSF2, TECR, NCAPD3, PSMD13, PPP4C, RAB2A, COX11,
TESMIN, CAP1, ME3, SYNE2, H2BC26, RGPD1, H2BC18, H2BC9, H2BC5, PPP1CA, CALR, TMOD4, H2BC1, ARHGEF12, CXCL8, LAG3, SCAMP1, GALE, H2BC7, H2BC4, CCL13, PPT1, PPP2CA, PRAMEF10, PSMG3,
CD69, PAPSS1, SFTPD, SLC25A18, OMA1, F12, FANCM, NPLOC4, GPC2, ARHGEF16, HRK, ACE, GLUL, CSNK2A1, CD82, MPZL1, PHB1, STAT6, IL1B, CSF2RB, PHB2, UQCRC2, PARM1, CRK, PAOX,
RARA, SFTPB, TNFSF4, FKBP1A, STAG3, MYB, SAE1, CXCL10, PEF1, SMC5, H1-1, SDF4, SNHG12, UQCRC1, EIF2B2, ACO2, FEV, GP2, ACAA1, GSTA3, HFM1, PRAMEF6, MYLK, GSTA4, CLTA,
SHMT1, LYZ, GSTA1, MED28, HSP90AA1, SMC1B, ZNF346, IL21R, GOLIM4, LY6E, MEGF6, GOLPH3, CD1D, XDH, YY1, TSR1, NEDD8, ACTC1, ZNF410, DYRK1A, GPR139, DERA, CMPK1, EIF3F, DLX3,
MMP11, SLC27A5, CENPA, DNAJC5, CFAP410, UBE2V2, A2M, COLQ, NEIL2, HRH4, RAB11B, NADK, GLYATL1, YKT6, OR10T2, MMUT, SLC35E2B, PCNA, USP4, ATP12A, MTSS1, PIGG, KIFBP, ATP4A, COPB2,
ERG, STPG1, ATP5F1A, ASIP, EIF3E, ARAF, PURA, MMP10, SACK1H, LBR, CASS4, CYP4A22, RAB17, UBE2K, FETUB, PCK2, ACSL1, SEC24B, TLR2, SENP6, HLA-DQB1, PCK1, TNF, BSX, EXOC7,
WFDC2, IL13RA1, ATP11A, SCN3A, PPBP, CDH1, DNAJC22, PABPC1, KNG1, PEX1, C3AR1, CEACAM1, HSPA8, HLA-G, EPRS1, CD68, EEF1A1, TLR4, PVALB, PER1, NAA15, TNFRSF18, DEGS1, WNT10A
